ppil2
Homo sapiens, Harmonizome dataset GeneRIF Biological Term Annotations

peptidylprolyl isomerase (cyclophilin)-like 2. This gene is a member of the cyclophilin family of peptidylprolyl isomerases. The cyclophilins are a highly conserved ubiquitous family, members of which play an important role in protein folding, immunosuppression by cyclosporin A, and infection of HIV-1 virions. This protein interacts with the proteinase inhibitor eglin c and is localized in the nucleus. Multiple transcript variants encoding different isoforms have been found for this gene. [provided by RefSeq, Jul 2008] (NCBI Entrez Gene Database, 23759)

Set type: biological term
Association: gene-biological term associations from literature-supported statements describing functions of genes
Measurement: association by literature curation

Genes (2):
- RTN3 (reticulon 3)
- PPIL2 (peptidylprolyl isomerase like 2)
